# GO0006107 oxaloacetate metabolic process

Organism: Mus musculus
Source: miEAA, miRWalk GO mature

microRNAs (7):
- mmu-miR-26a-5p
- mmu-miR-122-5p
- mmu-miR-466h-5p
- mmu-miR-24-3p
- mmu-miR-23b-3p
- mmu-miR-743a-3p
- mmu-miR-340-5p
